# Fuhrmann syndrome

Organism: Drosophila melanogaster
Source: Alliance of Genome Resources disease annotations
Evidence codes: IEA electronic annotation

A bone development disease that is characterized by bowing of the femora, aplasia or hypoplasia of the fibulae and poly-, oligo-, and syndactyly that has material basis in autosomal recessive inheritance of homozygous mutation in the Wnt family member 7A (WNT7A) gene on chromosome 3p25.

Associated genes (1):
- Wnt2 (Wnt oncogene analog 2): implicated via orthology, IEA based on WNT7A (Hsa), Wnt7a (Mmu)

Identifier: DOID:0090067
Synonyms: FIBULAR APLASIA OR HYPOPLASIA, FEMORAL BOWING AND POLY-, SYN-, AND OLIGODACTYLY
Parent terms: is a autosomal recessive disease; is a bone development disease; is a syndrome; is a Congenital Foot Deformities; is a Congenital Hand Deformities
